Gene list: Decreased Lymphocyte Cell Number MP:0005016
Species: Mus musculus
Database: Enrichr library MGI Mammalian Phenotype Level 4 2024
Set type: genes associated with a phenotype
Resource: http://www.informatics.jax.org/

Genes (260):
Abcc2, Abcc5, Abcc9, Abl1, Ccr9, Adgrf5, Adipor1, Adipor2, Adora2a, Ajuba, Amelx, Arhgap15, Arhgef6, Arid4a, Asah1, Asl, Asxl1, Atg16l2, Atm, Atn1, Atp11c, Atp6v0d1, B3galt2, Bag3, Bckdha,
Bcl11a, Bcl2, Bcl2l11, Birc2, Blnk, Bmal1, Btf3, Btg1, C1ql3, C1ql4, C2cd3, C3ar1, C9orf72, Cacnb4, Capza1, Carm1, CCL13, Ccnd3, Ccr2, Cd19, Cd74, Chd2, Chordc1, Chrna5, Clcn1,
Clcnka, Ccr4, Col1a2, Col4a3, Commd9, Crebbp, Crppa, Csf1, Csf1r, Cstb, Ctsd, Cyp19a1, Cyp1a1, Cyp27b1, Cytip, Dcaf12, Diaph1, Dkc1, Dlgap2, Dock2, Dok7, Dpp4, Dsg3, Dtnbp1, Duox2,
Dyrk1b, Eftud2, Elmod1, Ep300, Epdr1, Eps15, Fabp1, Fbn1, Fbxl19, Fbxw8, Fgd3, Fgf23, Fibcd1, Flt3l, Foxn1, Fus, Gabarapl2, Gadd45a, Galr1, Gata1, Gdf5, Gfi1, Glb1l2, Got1, Gsx1,
H2ax, Havcr1, Hax1, Hddc2, Hmbox1, Hnrnpd, Hr, Htr3a, Htra2, Id1, Ifngr1, Ikzf3, Il2ra, Il2rg, Il33, Il7, Il7r, Ing4, Inpp5d, Irag1, Irf4, Irf8, Itga4, Itgae, Itgal,
Jak3, Kcne1, Kdelr1, Kif5c, Kiss1r, Klf13, Klhdc2, Klk8, Lbr, Lepr, Lgals3, Lig4, Lmbr1l, Lmod3, Lrfn2, Lrrc3, Lrrk1, Lyn, Man2b2, Mbd5, Mdm2, Mefv, Mfsd1, Mgrn1, Mir142,
MIR146A, Mki67, Mllt10, Mllt6, Morc3, Msi2, Msn, Nckap1l, Ndst3, Nedd9, Nfatc1, Nkx2-3, Nlk, Nlrp3, Nos3, Npas2, Nsun5, Pank3, Pcgf2, Pdia6, Phf20l1, Phf8, Phyh, Pik3c2a, Pkn1,
Plce1, Pole3, Pole4, Polg, Pou2af1, Ppbp, Prkab1, Prkch, Prkdc, Ptch2, Pycr2, Rab13, Rabl3, Rac2, Rag1, Rag2, Rap1gap, Rasal3, Rgs4, Rgs5, Rnf10, Zfp36, Runx1, Cabp1, Sbf1,
Sdc4, Sec63, Serpinb2, Setx, Sfrp1, Sgpl1, Shisa6, Slc11a1, Slc13a3, Slc19a1, Slc37a4, Slc4a4, Rft1, Slc7a7, Smc5, Smoc1, Snd1, Snrnp40, Socs1, Son, Sorbs1, Sox21, Spata2, Spns2, Spred1,
Ssbp2, St3gal4, Stat1, Stim1, Stk4, STRA6LP, Sun1, Synpo2, Tagln2, Tcaim, Tcf3, Tcirg1, Tent5a, Thop1, THUMPD3-AS1, Tle4, Tm7sf2, Tmub2, Tnfrsf13c, Tnip1, Traf2, Twsg1, Ugcg, Upf3b, Vegfa,
Vps33a, Was, Xbp1, Yod1, Zeb1, Zfp207, Zfp260, Zfp474, ZNF493, Zrsr2
